gamma-glutamylcyclotransferase activity
Gallus gallus, Gene Ontology annotations

Catalysis of the reaction: (5-L-glutamyl)-L-amino acid = 5-oxoproline + L-amino acid.

Identifier: GO:0003839
Synonyms: (5-L-glutamyl)-L-amino-acid 5-glutamyltransferase (cyclizing); gamma-glutamyl-amino acid cyclotransferase activity; gamma-L-glutamylcyclotransferase activity; L-glutamic cyclase activity
Parent terms: is a amidine-lyase activity
Aspect: molecular function
Evidence codes: IBA biological aspect of ancestor; IEA electronic annotation

Genes annotated directly (3):
- CHAC1 (ChaC glutathione specific gamma-glutamylcyclotransferase 1): enables, IEA
- CHAC2 (ChaC cation transport regulator homolog 2): enables, IEA
- GGCT (gamma-glutamylcyclotransferase): enables, IEA; IBA
